Organism: Homo sapiens
Source: Enrichr library GO Biological Process 2026
Set type: genes annotated to a Gene Ontology biological process
Resource: http://www.geneontology.org/

Genes (10):
COA6, COA7, COX10, COX15, COX18, CYBA, HCCS, MT-CO3, SLC25A46, SURF1

Gene list: Cytochrome Complex Assembly (GO:0017004)
